# PMC9288051-13046 2022 2428 MOESM4 ESM.xlsx-Super Enhancers In AML2-CLOSEST GENE RUNX3

Organism: Homo sapiens
Source: Enrichr library Rummagene transcription factors
Set type: gene sets mined from supplementary tables of open-access papers
Resource: https://rummagene.com/

Genes (556):
MTURN, ZFP36L2, PTMA, PROC, MEF2C, DNAJB6, TPM4, UPB1, FOXP1, RARA, DUSP2, ZBED4, TGFBR2, LAPTM4A, UCK2, PSMA6, ARHGEF2, MBD6, ARHGEF7, SMAP2, BIK, RAMP1, CRTAM, CDCA4, ANP32CP,
SLC25A45, DRC7, CCL18, PRP4K, TNK2, SULF2, RC3H1, LARP1, UHRF1, SLC2A14, FMNL1, ZBTB7A, MAFK, SLC25A19, RAB27A, USPL1, PDE4B, GPR68, LRRFIP1, PRKCB, GSE1, ANKRD28, SORL1, MEF2D, ZNF608,
MAP2K3, SPI1, FTH1, CELF2, SIPA1L3, IQSEC1, MAGIX, SQSTM1, GGTLC2, LYL1, ANKRD13D, ACTN4, PTP4A3, ST3GAL2, CCDC97, NMUR1, DPEP2, MYO18A, SAXO6, PCBP1, RFX3, LRTM2, TLR2, HMGA1, PPTC7,
HDC, PCMTD1, AP3M2, SKIDA1, CXXC5, CMIP, MAP3K1, PIEZO1, SUSD2, RUNX1, PROM1, PACSIN2, NUMB, AKAP8, CNST, PIK3R1, TXLNB, GGT2P, KLF7, PPM1M, BCL11A, WIPF1, CFAP126, PRDM8, MTIF3,
SH3BP2, ABHD2, SPEN, MTSS1, IGLL5, MAPKAPK3, E2F3, IFNGR2, VPS37B, ARID5A, AKNA, FOSB, OGDH, RNF220, NFE2, TOB2, RFLNB, LYST, RASA3, CACTIN, DIPK1B, BCR, CUX1, PICALM, ZBTB17,
PTPRE, SDE2, CCL3, ATXN7L1, ANP32A, FBRSL1, SGTA, BSPRY, NAB2, STARD8, SKI, KLF6, CCL3L1, TNRC18, CCND2, HIVEP3, TBCC, CD74, DENND3, SLC6A6, RNF149, NT5E, INPPL1, PTTG3P, ZBTB16,
EVI2B, PKM, DNMT3A, BCL3, LCP2, HOMER3, P2RY2, CALM1, CEP295NL, HLA-DRB5, IL6R, MED4, HLA-DRB1, FAM117A, RFX2, LIMK2, PTPRJ, COQ8A, PNKD, ALCAM, KLF9, BCL2, SASH3, NRARP, GAS7,
SMIM3, GPR132, UPP1, RIN3, PTTG2, TNFAIP8, CSNK1D, KLF3, ZFP36L1, TXN2, SRGN, GNA15, DOCK8, RIPOR2, PECAM1, RCSD1, MYO1G, STARD13, LSM4, HLX, SSH2, GPR183, NUCB2, TNFRSF1A, FUT4,
POU2F1, CCDC69, KLF2, OSBPL3, LDHD, CCDC57, MYO1F, CASS4, VEGFA, CD69, DAD1, PLXND1, COMT, BANP, NADK, HEXIM1, ETV6, PTPN6, ICAM2, KRT80, ERG, TMEM140, DYRK1A, MORN3, GPCPD1,
TSC22D1, TEF, MZB1, CD44, METTL2B, GGT3P, GFI1, DNAJC5B, AKAP13, ADORA2A, AGO2, ARHGAP1, ARHGDIB, GATD3, ARID3A, LYN, LGMN, CHSY1, CCL3L3, CEBPD, PTTG1, TCP11, TTLL12, BID, UBASH3B,
GGTLC3, TM9SF2, PILRB, FAM133A, INSR, AZIN1, HLA-DRB3, ZFP36, CERK, TMEM230, HIVEP2, HNRNPU, RASGEF1B, CIC, SP100, SP3, EPS15L1, FAM78A, TIMP2, NFKBIA, CROCC, CD300LB, TGIF1, CMTM7, TBC1D2B,
LRRC37A3, FKBP5, JARID2, ZNF445, MCL1, PIK3IP1, LRRC37A2, MAP1LC3B2, TMEM127, ELF1, CLEC5A, CXCR4, ARHGAP18, MIDN, HLA-DRB4, SERPINB1, SQOR, HK2, SLC2A3, CDK6, INPP5D, FCHSD2, TNS3, CD9, IRF2BP2,
STAT5A, STK40, PALM2AKAP2, KMT2D, RGCC, PIM3, TMEM129, GPR18, NEK6, ELF2, SH2D6, APOBR, SPN, VAMP5, MACROH2A1, ARAP1, CNOT6L, TOM1, LRRC41, ARHGAP9, COL14A1, SUCNR1, ST3GAL1, EYA3, DENND4B,
USP4, TMBIM1, LIMS1, SSBP4, ARHGAP22, BCL6, GLIPR2, WSB1, FOXN3, HSH2D, SLC38A1, ESYT2, CDKN2C, SAMSN1, CYTH4, ENSA, TRIO, EEF1A1P5, DENND10P1, PAG1, INHBA, PDLIM7, VWF, PNRC1, SPRY2,
HDGF, LCP1, RHOG, IL10RA, CRIP2, TOB1, TK2, KLF11, PIP5K1C, RAC2, IRF2, ZC3H3, PTP4A1, PTGER2, RFX1, TMSB4X, ANP32B, FAM133B, DHX34, CRB2, CDKN1B, AVPR1B, ASH1L, ANKDD1A, KRAS,
FOSL2, HTRA4, DNAJB1, FHL3, CRYGS, TYROBP, HDAC7, CD34, B2M, PLB1, BAK1, NFKBID, SMARCA2, MLLT1, UCN3, HPCAL1, CSGALNACT2, STK24, NFATC1, CTDSP1, LBR, EEF1A1, LDLR, KDM6B, MS4A7,
SPIDR, SOX4, ITPKB, TLE4, CHRAC1, GNA12, ZNF521, ZDHHC7, SH2B3, ECPAS, MBOAT7, CLEC2L, GNAI2, GGT1, ARHGAP25, DTNB, COTL1, FRAT1, MACF1, MCFD2, ZC3HAV1, ANKRD11, PRAM1, UBALD2, TAGLN2,
PPIF, U2AF2, GRAMD4, CCDC88C, PGS1, RHBDF2, MCM5, P2RX1, SLA, INPP5A, GGTLC1, AMN1, MBP, ATP6V0C, ARRDC2, XCR1, LRRC37A, KIAA0930, BCL2L14, SPTBN1, TRAPPC3, NINJ1, SMAD3, DEDD2, IER2,
CIITA, GPBP1L1, MAML3, ANPEP, CAPG, PXK, WBP4, ARID1A, THEMIS2, MAP1LC3B, ULK4, LRRC37B, ZNF846, MYO19, LATS2, BICD2, MN1, MICAL2, PTGER4, KDM8, PHYHD1, IGLL1, SH3BGRL3, RREB1, MYH9,
INTS1, PTPN7, BAX, ZMYND8, TEX44, FOXO3, KCNK5, DUSP1, NCK2, PARVG, GSG1, CYTH1, BCL9L, EGFL7, BMP10, TDRD9, XBP1, MPO, EMP3, ASPRV1, KDM4C, ACSF3, ANTXR2, WDR45B, RBPJ,
UBE2J1, LONRF1, NUDT4, ZC3H4, PTP4A2, ACKR3, KCNN4, DARS1, DENND10, TNFSF8, ST8SIA4, CAPRIN1, OTUD4, MNT, ORAI2, RALGDS, RNF44, TMIGD3, OSM, NR4A2, HVCN1, BTBD19, NFX1, RASSF5, SLX4IP,
RUNX2, VAMP2, PABPN1, ADGRE5, SLC9D1, METTL2A, CLCN7, ZNF217, CEP170, CD83, ATG16L2, RPS6KL1, ADGRE2, DENND5A, CYTIP, TRABD, GMFG, ZNF48, LRCH1, TKT, DUSP10, INHBC, LMO2, SERTAD1, PTK2B,
KDM5B, SLCO4A1, MCTP2, BAZ1A, PLXNB2, TCF7L2

Study: PMC9288051
